Organism: Homo sapiens
Source: GTRD 20.06 (part 2 of 6)
Method: at least one ChIP-seq meta-cluster of the factor in the promoter, -1000 to +100 bp from the transcription start site

Bound genes, continued:
AL451049.1 AOAH SLC16A9 CLEC4G LOC124904117 MIR6505 SLC25A16 ENSG00000253228 CD247 AC090948.3 NNMT SNORD115-38 CEP95 SMPD4P1 PLEKHA8 TEX15 ENSG00000269118 TNS2 RNF166 ATG13 ENSG00000228492 LOC100130602 RCC1L ENSG00000250753 RNA5SP239
ELL2P2 MIR95 C10orf53 ENSG00000231445 MTNR1A ENSG00000283525 SNORD115-10 RPS6P9 RNU6-1167P H3P21 ENSG00000280451 IGFL4 ZNF438 DPH3P2 SMCO3 BRAT1 HRH1 CARD10 BSNDP4 AC012467.2 NUDT6 RNU6-873P NDFIP2 ENSG00000279212 CRLS1
RN7SL371P IGLJ4 ENSG00000280423 SCML4 RNU6-46P VIPAS39 SLC6A1-AS1 ENSG00000279630 RN7SKP115 ANK3 LINC01748 ZNF888 ENSG00000274150 CDC7 TMEM26 ENSG00000283182 ENSG00000278678 BECN1 AC124276.1 CYB5A ENSG00000227538 EIF4A1P12 ENSG00000250771 BRD7P1 ASB9
GBP4 NUP42 ENSG00000219703 ENSG00000213430 SMARCAL1 CABIN1 PTX3 AL358176.4 ENSG00000248817 ENSG00000265545 LOC124900471 ENSG00000250962 MIR134 STX7 ZSCAN20 ENSG00000267550 ENSG00000217416 RPS6KA2 CCT7 KCNK9 CACNB2 ZNF506 FLT4 FLJ20712 ENSG00000219681
MIR380 ENSG00000225965 DPPA3P7 EPB41L4A-DT AC006538.1 PSTPIP1 LOC105374971 PIK3CA-DT SORL1 ENSG00000228663 EVL PITPNA RN7SL382P ENSG00000258983 LOC124902940 ENSG00000281769 SEPTIN7P7 TRBJ1-2 MBD1 ENSG00000225370 ENSG00000279414 ENSG00000227556 LSM6 CLSTN3 RNASE11-AS1
SERINC3 CTNNA1 TECRL LINC02511 STARD4 SLC66A2P1 ENSG00000254552 LRBA FAM161A RNF175 GTF2B PLS1 GALNT7-DT ENSG00000258777 ENSG00000259413 SLC25A6P1 AL356756.1 Z85994.1 MTARC1 ENSG00000255294 CAPN1 AC060234.1 ENSG00000230022 UBN1 ENSG00000228502
TRIM10 ENSG00000232786 LINC01016 RNU6-634P RABGEF1P2 HELLS LYNX1 ENSG00000248531 OSER1-DT PPIAP50 RIT2 IGHV7-4-1 TASP1 LOC124900324 RPS18P7 EFR3B CHAF1A ATG4C AC007787.1 LOC127814295 RACK1 ENSG00000258615 DNAJA1P1 PRELID1P1 PDLIM1P4
SS18 AL583810.2 TSPAN33 AFTPH LYPD6B HMGB3P27 ENSG00000270246 EXOC5P1 H2AC20 P3R3URF-PIK3R3 MAPK12 ENSG00000230611 TRAF5 PLEKHA3 LOC442427 TMEM87A SSB ENSG00000214132 IL38 TMEM52B RNF183 PICALM ATP5PO KCNK10 RECQL
ENSG00000234281 HSPA7 CCDC136 ANKRD27 RNA5-8SP4 UBE2U ACADL ENSG00000231525 PDLIM5 AL390961.1 ENSG00000267594 CSNK1A1 ST6GAL1 CENPE IFNL1 ENSG00000279916 RCAN3 AL049541.2 ENDOV ENSG00000236153 ZNF675 RBM4B RPS6KB1 MIR100HG AL079304.1
GSG1 CABP1 ENSG00000259192 RAB33B-AS1 LINC02483 MIX23 ESRRB FRMPD2 ENSG00000217408 CSNK1D AC100778.3 MIR4272 ENSG00000244490 RPL39P16 SLCO1B3-SLCO1B7 ANKRD18FP AP001116.1 PFKFB4 LINC02579 CLEC3B ENSG00000262961 RN7SL502P ENSG00000213297 ENSG00000270335 PRR14
NLRP13 MTUS1 AL031687.1 TNFSF10 SPIB H2BC1 RAD17 LRP1 RPS6P12 TEKT3 ENSG00000232115 AC008799.2 LOC124900186 MPZL1 MIR6072 ENSG00000282501 IGKV2D-26 ENSG00000258544 SRSF5 COQ10A ANKRD34B ENSG00000188280 EEF1E1 ADGRV1 ENSG00000213673
ENSG00000255403 DLGAP2 OCIAD1 FERMT2 ARHGAP25 ENSG00000270837 RPL6P15 AL355922.4 RPS13P8 RNU1-142P IGSF11 ENSG00000259397 MTATP6P23 ENSG00000263829 HCLS1 ENSG00000213400 ARIH1 MAN1B1 REXO2 ZNF207 NEUROD4 RNU6-557P CRIPTO CACNG2 LINC01266
AC027801.4 C14orf93 TEX264 RBM7 GUCD1 IGLL1 PPP2CB TLE2 SLC25A27 ACTL9 ENSG00000254496 CRYBB2 GRM1 NFATC3 AC022558.3 YLPM1 SMO LINC01551 DND1 RNF126P1 PNPLA7 FAM227B LOC124909496 SCG5-AS1 ENSG00000239510
NOTUM AC239868.3 ENSG00000243094 CENPPP1 TMX3 ENSG00000258923 GLRA2 GOLGA6L7 VOPP1 LINC00237 AC034229.2 GATAD2A BCL2L11 ARHGAP22 ENSG00000257989 MT-TK XPC ACSM1 SLA AL135936.1 SEL1L2 LINC02168 MRPS27 ACTG1P25 GBP1
TRMT10A ENSG00000213264 LMOD3 MIR1302-7 TECTB STEAP3-AS1 AC087399.1 FAM185A IGHMBP2 ENSG00000261268 TYRP1 ENSG00000251521 CBLB RNU4-29P MMP26 AC127540.1 ENSG00000276675 ENSG00000243295 PWWP2A MIR593 ENSG00000224411 SNORA73 TRMT112P5 NUCB2 IDH3A
LOC105379230 LOC100419861 HNRNPH3 AC023830.3 ENSG00000239614 NTPCR RPGRIP1 TUG1 UPK3BP1 ENSG00000250277 AL096803.4 ENSG00000234262 RPSAP25 XAF1 TIPIN AL603839.1 FCER1G ENSG00000258463 SCAND3-AS1 KIFC2 ENSG00000274293 C1QTNF5 LRRC36 SLC16A7 KAT6B
DNASE2 STC1 ST8SIA4 RCN1 ENSG00000258128 TMEM217 SLC67A2 ELAVL2 ENSG00000236257 ENG MIR3142HG TCF25 ENSG00000217786 TRAPPC2 MYOM3 SAMM50P1 CMBL DHX35 NTAN1 ENSG00000231504 ENSG00000254212 ENSG00000237655 ANKRD20A11P RAD18 ENTPD1
ENSG00000254733 ENSG00000198948 PRDM16-DT RMI2 MCUB RNU6-168P ENSG00000280167 ENSG00000241889 MTND3P17 ENSG00000279011 ENSG00000232897 EMSY ENSG00000256557 SLC4A8 ENSG00000213645 RNA5SP249 IL36G MRPS9 UBR5 HNRNPC A2M ENSG00000250076 SAXO4 LINC02217 AP005136.3
OR7E159P ENSG00000228283 CBR4 DBF4 AP001486.2 IGHV2OR16-5 SLC22A15 ENSG00000176007 LOC107984588 MIR6769B ENSG00000217241 DPPA5 XKR6 LINC01252 NAA16 RBPJ MYCBP2-AS1 EMID1 ENSG00000275406 AC006205.1 ENSG00000215199 TRIM55 LOC124900353 TBXAS1 LOC646112
USP33 ACO1 EIF3D GSE1-AS1 RPH3AL RPS6KC1 PPP1R26P1 TRAV4 RNA5SP38 ENSG00000254725 NDUFB4P3 NAMPTP3 MIR4639 PCDHGC3 ENSG00000243832 ACSF2 SNORD115-20 CTBP1 AC007601.2 OR3A2 COL3A1 SLC44A2 AC090739.1 TEP1 LMLN
PITRM1 ENSG00000267648 METTL15 RNF167 CSGALNACT1 ENSG00000235522 AVPR1B-DT DUX4L17 ENSG00000259318 ENSG00000240375 SLC39A8 EML2 THPO UMODL1 ST13P17 TPK1 KDM4F SEMA4G AC107214.2 DRC4 ZEB1-AS1 ATP5F1C ENSG00000225421 TSLP GPSM2
KIAA1671 ADAR SHE ENSG00000245662 KATNBL1 RNU6-947P LINC00575 ENSG00000280051 MGAT4C LRP5 LOC101927188 ENSG00000258373 PSMD9 DUX4L18 AC018761.4 ENSG00000254114 MRC2 ENSG00000269028 RN7SL452P FCRL6 RNU7-30P NUTF2P4 ENSG00000272734 INAVA UBE2E3
LOC105373845 MRPS25 SHROOM2 RN7SL269P RNU7-169P NDUFAF4 RCN3 H3P41 TMEM234 GCNT2 ENSG00000227468 TNPO2 ZC3HC1 PARVB RPRD2 TPST2P1 OR5BN2P CNGA1 AC010280.1 AL450267.1 EPN2 USF3 ADD1 ENSG00000261522 ENSG00000240667
ENSG00000177173 ENSG00000258504 L3MBTL4-AS1 FMO9P AL162386.2 RNLS SLC39A9 ENSG00000203435 LOC124902324 RN7SL794P CEP350 MIR5584 ADGRL3 MIA2 ENSG00000253454 SPACA1 OR1P1 ENSG00000271230 ENSG00000227379 PIGL SCARNA20 ASPRV1 ENSG00000213355 AC008780.1 ENSG00000197692
MIR6876 AC090360.1 CCDC60 NCKAP5 PPID ENSG00000267292 ACAP2 DCAF12L1 ZNF518B ENSG00000176923 SGPL1 CERS3 ENSG00000249255 NSMAF AL357518.1 JMJD7 PLSCR2 IPO9 ADGRA2 ENSG00000177855 ENSG00000227725 GRM4 RN7SL503P ENSG00000242152 ENSG00000268153
HCG18 MS4A13 ENSG00000271251 ENSG00000264341 RHOBTB3 RABEPKP1 VPS13B AC087477.4 RAB11FIP3 C7orf33 XG FFAR2 AP2M1 VPS45 ENSG00000239600 RCHY1 RFXANK TFAP2A VPS4A AC105275.2 ENSG00000213763 SLC2A3 CELF4 AIPL1 ENSG00000228966
SINHCAF SLC1A2-AS2 AC079352.1 FFAR4 MIR1185-1 NECAB3 AL645941.1 OLFM3 TYW1B KIF4B SCGB3A1 MYRF LOC124900369 FSHR SVIL ENSG00000238042 ENSG00000255627 NLGN1 CCDC91 HDAC7 VILL RNU6-272P RNU6-819P HEATR5A ENSG00000271149
ENSG00000234177 VTI1A AC011363.1 MTND6P3 RN7SL340P CHRNA4 ZNF83 LINC02583 ENSG00000231304 LPCAT4 ENSG00000254447 DENND5A TAFA2 ENSG00000271361 RNA5SP403 AL158147.1 ATP5MJ OR6R1P COPS5 SRPK3 ENSG00000219565 LINC02443 CCDC12 LOC100420325 ENSG00000215158
MIR891A ENSG00000270342 NPL NME2 GPAT3 RNU6-1251P SALL4P3 MIR145 METTL9 ENSG00000253866 LOC100419679 PRMT1 RPSAP16 CIAO2A DDA1 ENSG00000174680 TANK AL136982.2 DPY19L2P3 HMGN5 AC020634.2 C6orf163 PALS2 ZNF618 ENSG00000283557
SNORD95 ZNF76 TMEM38B AC090983.1 MIR129-2 ELAC2 SHISA9 ANKRD26 RANBP2 ENSG00000226468 SLC43A2 BICDL1 SPTLC1 AL035409.1 ENSG00000275958 PRSS23 OR10A6 AC053513.2 RPS15AP18 RN7SKP161 GPATCH2 ENSG00000283084 ENSG00000258273 ENSG00000203616 AC009133.3
OR5BR1P SGCE AC103726.1 KLF5 TNNT3 ENSG00000260218 CYP4F11 ENSG00000235705 ENSG00000259374 AC087897.2 CD163 ENSG00000242365 CIB1 AC007922.3 MT-ND6 POLG2 SNCAIP ENSG00000270634 IGSF10 RN7SKP160 ENSG00000219881 RPL17P17 SPATA18 PTPRB RPS20P30
ZNF841 AL603840.1 RPS6KA5 ENSG00000240777 TRABD MIR4438 ENSG00000276490 STK26 MT-TV ARFIP2 AL160006.1 BPI RD3L AC113355.1 AL139002.1 MEF2C-AS1 FBXO48 ENSG00000272162 ENSG00000230731 ENSG00000226747 ZKSCAN7 ENSG00000270654 SRPK1 IQCK-AS1 CSF2RB
ENSG00000229766 RNA5SP359 AC023813.1 GALNT12 NKD2 RAB29 PODN LOC124904710 PM20D1 LRP2BP ENSG00000280408 BICD1 AC022165.1 RAG1 CLEC5A RN7SL350P AMPH PPP4R1 ENSG00000235339 ENSG00000216723 RNA5SP412 ENSG00000253346 ENSG00000248491 HECTD1 CHMP1A
DEF8 AL133243.2 ENSG00000181355 CTAGE1 ENSG00000264373 ENSG00000225787 ENSG00000275839 CROCCP1 ENSG00000260430 FASTKD4 FBL LIMA1 ENSG00000188850 TYMSP1 MORF4L1 PHF7 AC007493.2 FLRT2 ENSG00000228360 PRSS3P3 PRAME RPS13P1 RAD51B ENSG00000228799 ENSG00000235166
HP DUSP13B AC113143.1 APOC3 LAMB3 CYP4A43P BMI1 ENSG00000243939 METTL8 TFAP4 CERS2 EPN1 ENSG00000220908 KRT18P50 MUC13 SCARNA11 MIR196A2 ENSG00000213522 HMGXB3 CAPRIN1 TAAR2 ENSG00000227758 SLIT1 POPDC3 AR
RN7SL703P AC005021.1 WDR26 GBX1 LINC03189 IGKV2D-30 ENSG00000213061 ENSG00000262471 TRAJ61 ENSG00000259987 MT-ATP6 CAPNS1P1 AC027088.2 SNORD49A PDGFRA SLC35F1 IGHV3-13 ENSG00000226361 ENSG00000108442 THOC2 TEX47 AL138900.1 ENSG00000219891 AL121820.2 CCT8P1
ENSG00000214904 SCPEP1 LOC284798 EEF2 ENSG00000261711 RNU6-1225P RNA5SP358 ENSG00000283355 IGHV5-51 LINC01494 CSPP1 AC108462.1 CDA ENSG00000250377 AC013546.1 FEN1 CERS4 ENSG00000271596 ZSCAN9 ENSG00000219190 CHRDL1 EIF4E3 NREPP2 TET2 SULT1A1
ENSG00000237786 LINC00477 ENSG00000253195 EPHA7 VPS53 SLC9A5 PNISR THAP12P8 PLEKHA8P1 MIR3140 DHCR24 SEMA4A AREG AP001978.1 ENSG00000213104 STAU2 PI4KA SEMA6A MT-TW ENSG00000230994 TMEM80 ENSG00000226338 LARP4B ENSG00000241946 AHCYP4
C1QTNF3 LINC03122 CFHR2 ENSG00000232532 TRIM22 MRPS22 SENP7 LYPLA1 RNU6-738P RPL7P47 ENSG00000230965 SPPL2C C16orf78 RPS21P6 SMARCB1 MKX CATSPERB LOC105373696 ENSG00000229064 AC008522.1 LEF1-AS1 ZNF136 SCFD2 AC061709.2 ENSG00000236086
NARF ENSG00000231184 AKT3 ENSG00000261457 ENSG00000243349 AC021035.1 MIMS2 TXNDC5 UBB INTS9 SKAP1 PDPK1 BCL10 VPS9D1-AS1 HOXA7 ARHGEF3 PLCB4 CRTC2 AC092125.1 ICE2 MRGPRF FCF1P3 KLF8 TEX36-AS1 FSCN2
ENSG00000273800 NDRG1 MIR187 ENSG00000234568 ENSG00000244196 FBF1 CCDC172 PRPF38B EXOSC6 ENSG00000227062 ENSG00000219806 KRT20 ACSM3 MYCBPAP CIP2A LL0XNC01-250H12.3 ENSG00000232187 ARL4C AC007879.4 RNU6-1301P ARID1B AC006566.1 RNY4P10 CST9L FANCD2OS
RSPH4A CYFIP1 RN7SL267P TTC1 PLA2G12A MIR4508 WRAP73 ENSG00000258743 ENSG00000245552 RPL30P10 MTCL1 NCAPG2 AC078820.1 ENSG00000259074 ARPC1B ENSG00000271889 PRKAR2A ABCC2 GON4L RNU6-517P ENSG00000275161 ADGRL4 CALML4 RN7SKP222 CYCTP
LOC100129949 SCYL2 CTAGE12P CICP28 ENSG00000273767 GAB4 ENSG00000204365 IGHD6-19 HTR6 UBE2G2 COL20A1 TCHH RPRD1B CTLA4 MPHOSPH10P1 RNU6-1267P ENSG00000225053 RIMS1 ADAM10 PACC1 MIR3681 RHOC MIR122HG AC024575.1 ENSG00000234758
ENSG00000279462 KCNT1 UPF2 LINC01961 OR7E29P ENSG00000235370 AL512303.1 ZNF451 ENSG00000277447 PRSS29P MORN2 TTLL5 CNMD SLC39A12-AS1 DCAKD ARHGEF17 ZNF540 EXOSC9 ENSG00000226970 ENSG00000261666 PDE4D ENSG00000225580 IGHV6-1 ENSG00000184220 CUL4A
TGFBR3 ENSG00000271587 ENSG00000271698 PTCD1 LONP2 MYH10 SARM1 FOXN4 SDAD1 RNU6-1300P ENSG00000279394 C1RL PROK1 SNORD127 ENSG00000258168 ENSG00000249367 ENSG00000259953 ENSG00000263551 HEATR4 NPLOC4 HGS AL390254.1 RAB2A CHPF2 RNU6-775P
IKZF3 RAX2 DDR1 NUDT16-DT FANCA ENSG00000233963 EZH1 PTPRN WDR97 IL32 DDX60L MSLN SATB2 ENSG00000258854 TRBV7-1 AGK EIF4ENIF1 AL109837.2 LOC105372316 TRPM7 ENSG00000266473 MCF2 MYL1 AL162431.1 WDR43
ENSG00000254789 GADD45B HSPBAP1P1 AC012213.4 AKAP9 LINC00293 LYST-AS1 LOC105373525 TEAD2 HSD17B10 DISC1 AC245187.2 ACP4 RPL21P128 TMEM132D MIR4797 GPI ENSG00000253377 ZMYM2 ABCB11 SVIP OCM DPY19L4P2 ENSG00000283512 NOP2
SNX31 IGKV1-12 MALT1 SUMO2P16 PSMD14 AC245884.8 DLG5 RNU6-694P ASH2LP3 RGS2 SAFB ENSG00000230661 RNA5SP109 AHCYL2 ENSG00000213790 H2BW2 ENSG00000241255 ENSG00000279259 ENSG00000224188 ENSG00000243531 RPL21P88 ENSG00000276868 ENSG00000235665 EIF2AK2 ZNF28
AF131215.2 MAP1LC3A LINC00358 ENSG00000260469 CFAP61 USP34 MS4A1 ENSG00000250156 ENSG00000230939 APAF1 HIPK1 LRRC17 FAM9B MIR584 LINC02667 ENSG00000266989 OR10AA1P USP7 AC138761.1 RPS4XP22 BMP1 WDR62 ENSG00000283196 MIR8052 EXOC6B
ENPEP AP001065.2 ENSG00000275015 ENSG00000213201 NEPRO-AS1 ENSG00000225402 IGKV3-11 LOC100128548 VSIG4 HTR2A ENSG00000238040 ITGB1 ENSG00000228464 ENSG00000273840 PTPRJ MIR522 AC005695.3 ENSG00000226160 ANO7 SCTR FANCG L34079.3 ERCC6L2 IGF2BP3 CATSPERG
RALYL FAM237A ENSG00000232915 OLA1 APH1B SELENOOLP AKAP19 ENSG00000255515 ENSG00000225365 ENSG00000272299 RNU6-338P AC012339.1 NGLY1 TRD-AS1 ACKR5 AKT1 ENSG00000282199 DDX10 MARK2P10 CCDC181 AC020743.2 TOR2A LAMA2 ENSG00000242209 ENSG00000241529
RNF39 AC100774.1 CAPN9 LINC01916 PDE1B TKT ENSG00000261611 LINC02201 CKAP5 DNAH10 VWA3B KANSL3 COL11A1 LINC02372 TEAD1 ENSG00000241095 MANBA ZNF548 ENSG00000255104 FSCN3 AMDHD2 HNRNPMP2 VSIG10 IQCF3 ENSG00000258474
AC126365.1 CMAS ENSG00000251495 NFIA-AS2 ACTG1P23 PRR27 LOC105372524 ENSG00000250114 RPS27AP4 IDO1 SEPTIN3 ANKRD18EP CSF1 HMGCS2 ATP13A2 ENSG00000250030 ENSG00000237268 CENPT MIR99B OTX1 AC068985.1 RNF128 ENSG00000235289 ENSG00000249820 RNU6-729P
AP003059.1 HMGN1P16 DTNA-AS1 MIR4636 RNA5SP418 EYA3 LIFR ZNF101P2 AC005746.3 ENSG00000239539 CFAP157 RPL7P3 RNU6-780P DBR1 LOC392436 GATAD2B RAB3D ENSG00000276960 F11 PIGC RNA5SP408 ENSG00000255330 ENSG00000219575 SRP14-DT CXXC1
PAEP UXS1 HSP90B2P ENSG00000230273 ENSG00000228855 IRAK1 ENSG00000255527 FCHSD2 ENSG00000267599 ENSG00000228111 ENSG00000227016 LYLDT1 FPGS RNU6-613P RNU6-781P AC003092.1 ALKBH8 CAPS2 RPS6P8 CPD ENSG00000283445 CITED4 MIR1265 POU5F1P3 ENSG00000241815
AL137246.2 ENSG00000234556 ENSG00000270620 AL445423.1 ENSG00000278113 AKNA OR5BQ1P ENSG00000235734 ENSG00000261077 CPVL-AS2 DLGAP1-AS4 ASS1 NSD1 ANXA11 ENSG00000215034 SOS1 TEX52 ENSG00000256581 AMBN ENSG00000255331 DNMT1 RPS21P1 AC011754.1 ENSG00000251508 MMAB
ARID2 ATXN7L3 LSS MAX-AS1 ENSG00000279965 C1GALT1P3 MAPK8IP3-AS1 CDH11 ZNF91 ENSG00000231726 RPL35P3 PCDH8 MIR302CHG ENSG00000227946 TPD52L3 MSH5 TRMT10B ENSG00000230718 LOC100533643 MED17 LOC124900524 YIPF7 C12orf56 IFT43 GOT2P1
OSMR LINC01874 APBA1 HGSNAT ENSG00000233243 HIGD1A MTURN TRIM33 RNU6-362P AC025437.1 GTPBP3 RXFP1 ENSG00000234323 RNU6-34P RABGAP1 ENSG00000258971 DIO1 AL137024.1 PIH1D2 TUBB8P6 ENSG00000213612 SMARCD1 LINC02824 LINC00424 SPIDR
AL133330.1 RAB4A THADA HSD11B1L IGHD1-26 AC096564.2 RN7SL714P AC092803.1 AC144521.1 ENSG00000283065 ENSG00000233225 BCAP29 WDR64 CACNA1H EIF3H GPRIN2 EIF4A2 B9D1 RN7SKP155 HOXA10 ENSG00000274503 ZIM3 ENSG00000187695 ENSG00000225422 MLXIP
MIR490 ITGA1 PXDC1 SFTA3 PTPRU RNF216-IT1 KIF26B TTC39A UTS2B ABRAXAS1P1 ENSG00000224550 KRTAP10-1 PPP1R8 KLHDC10 GLIS3 ENSG00000278860 MAT2B SMPD1 MIR582 ENSG00000225510 TSHZ2 LINC02078 CCDC57 SSC5D ENSG00000231801
AL137230.1 PSMD3 RNU6-26P PPA2 RPS20P9 AL590378.1 SLC25A23 ACAT1 SLCO3A1 ENSG00000250984 LCEP4 ESRP1 EFCAB12 NPAS3 NUDCD2 SLC12A3 ANKEF1 BDNF ENSG00000253618 ENSG00000239602 ENSG00000283316 ENSG00000277572 SLC14A1 DUSP18 ENSG00000249406
HLA-G AC139718.2 ENSG00000250202 ENSG00000177803 RPS15P7 AC244100.4 EIF1AXP2 MIR520A RRAGC SCAP RPL35AP15 ENSG00000256035 AC004233.2 ACTR3-AS1 LINC00652 RHOXF1P2 BTN3A1 ACP6 CHST4 PUM2 ENSG00000272662 CD6 RNU6-703P ODF2L PROCA1
ENSG00000259839 ENSG00000214560 ENSG00000265031 ALPK2 ARFGEF1 MIR4537 SLF1 AC002553.1 THAP3P1 FBXO7 EEF1B2P2 ENSG00000257139 LINC02465 DUSP15 APLP1 LINC02784 NCOR2 MYCL ENSG00000257906 LOC105376805 PDAP1 PER2 PRMT9 TULP4 ENSG00000233915
LOC102724684 ATP6V1G1P4 DCAF13P1 VPS51P14 HERC3 RAB26 F13B ENSG00000232015 ERICH6B TP53I3 RFX4 IP6K2 ENSG00000279273 EIF5B RILPL1 AL357314.1 ENSG00000237540 COL6A2 ZNF175 LOC101928596 SLC15A2 PI4K2B HMGN1P12 TMA16 TRIM17
LINC01797 ENSG00000270555 SUGT1P4-STRA6LP-CCDC180 LIMCH1 ZPBP ENSG00000231020 ITGA5 EVC2 GOT2P7 LUC7L3 ENSG00000279741 BMPR1AP1 KIF20B GFOD1 MRPS21 ENSG00000251445 TRAJ47 GHRL ENSG00000274903 LCE1C MIR4300HG IGHD4-17 RPL9 ENSG00000273677 RN7SL116P
ENSG00000254799 ZDBF2 CEP44 MIR6746 ADAMTS9-AS1 PARP2 TOM1 ADCK2 ZNF827 MIR99AHG PITPNM2 ENSG00000280097 TTR NIPBL HHAT CACUL1 ENSG00000236712 FBXO9 ARNT2-AS3 ENSG00000206549 PRKD1 AC008742.1 RPL18P3 ARHGAP24 MIR4262
ENSG00000237704 ENSG00000230067 ENSG00000234356 PRKDC ENSG00000281008 CLNS1AP1 NUDT14 GRIP1 MBNL1 PACRG GLYR1 ENSG00000263396 ZNF384 ENSG00000257674 DNAI7 ENSG00000230865 AC004253.2 LINC01681 LOC101928525 RNU2-31P ENSG00000228948 ENSG00000270484 AC007686.2 RPL7P6 MLH3
ENSG00000251254 LINC02594 PTMAP5 PTCD2P1 AC096711.2 ERLIN2 BEAN1 RPS4XP16 RDH11 MECOM ENSG00000230571 AL390786.1 RBM10 ENSG00000253606 KCTD9 PURPL GPX8 IGHV3-42 SORBS3 OR11K2P AJ003147.2 OR4A45P AGAP1-IT1 ENSG00000213131 ENSG00000258740
C2CD3 ENSG00000234206 AC026347.1 ARHGEF33 POMGNT2 SNORA3C ENSG00000267590 FGFR1 MT-TL1 ENSG00000254305 ELAPOR2 AC091544.2 CD163L1 GRIN3A ENSG00000216663 TRPV1 SPOCD1 FCGR2A RAD9B BRINP3 LOC100287014 MAN2A1 ENSG00000256717 RPL21P33 LINC02523
FNBP1L CSNK1G1 RNF126 DYRK2 CCDC82 ZNF644 FRMPD4 ENSG00000253341 UBE2Q2P9 AP4S1 ILKAP APP LOC100996696 DOK6 ANP32AP1 IFI27 AL161729.4 RN7SL390P AC079163.1 ENSG00000279713 ENSG00000230398 FAM20C PIAS3 RPL12P45 GSDMA
ENSG00000224987 DOT1L SSR1 ENSG00000278967 LINC02609 LINC03100 RNY3P11 MTND2P16 AQP11 RTN4 AC002428.1 ENSG00000229360 IPO8 USP46 ENSG00000215871 MIR302E BRF1 RNU6-662P SLC15A1 FAM107A PKD2 HSP90B3P PHF24 COX5BP8 AP1S3
RGS20 ENSG00000214266 SATB1 ENSG00000243766 LOC100421646 ENSG00000258535 GOT2 CST8 LOC100128601 ZC3HAV1 SYDE2 VCAN AC080013.6 CHAC1 MTATP6P3 MTA2 GABRA1 OTOA AC027020.2 FGD4 IGHV1-58 TMPRSS9 NKX6-1 ENSG00000233832 RPL31P31
CDK7 ENSG00000235619 NOG FAM24A COL7A1 ENSG00000250031 AL353581.1 ENSG00000232947 PRMT8 RPL7AP82 NGEF ENSG00000228364 FAM47E-STBD1 SHROOM4 ENSG00000261084 MIR4539 LOC124900497 ENSG00000253760 ENSG00000234061 SSBP2 ZNF385A NOC3L TCP11L1 LCE2D ENSG00000249068
TBX3 NLRP2 VWCE PSMG4 RNU6-1179P OR4D10 C1orf87 ENSG00000279827 PIEZO1 COX7CP4 ENSG00000280128 PTCSC3 ENSG00000258465 ENSG00000228015 HSPB2 CHCHD6 IGF2BP2 EFCAB13 AAMP RN7SL50P ENSG00000274702 BCL2 ENSG00000283467 ENSG00000263096 TTYH2
LOC124900462 RNA5SP206 PRTG ELMO1 BTBD2 KSR2 NAPB ENSG00000223751 ENSG00000271874 ENSG00000256176 PVT1 WARS1 ZPLD2P ENSG00000254502 TRAV38-1 ENSG00000276763 TEX41 LOC100421782 ENSG00000235829 ENSG00000261190 ENSG00000223715 MCC LOC105370941 NXPE4 ENSG00000262772
RBPMS HOATZ ENSG00000214460 FCRL1 RGS22 SYSRN CLVS1 CPT1A VWA3A AC024563.1 SOCS5P3 ENSG00000223565 ENSG00000258010 ENSG00000260265 SLC15A4 SPATA17 MIR571 UHRF1 GMIP WSCD2 PEX19 ENSG00000237402 ENSG00000216676 BTNL8 ENSG00000227537
RNA5SP24 LINC00485 QDPR PTPN23 TBX2 ENSG00000240197 LINC02393 AC073133.1 RNA5SP246 ENSG00000259917 AC091564.6 PRKCQ-AS1 MIR3156-3 LOC100422519 ENSG00000249216 UCK2 LINC01198 TTC38 ENSG00000254442 RPL23AP50 MIR485 LOXL2 ENSG00000220377 SCHLAP1 ENSG00000248767
LINC02067 ENSG00000226557 TPRG1 LINC02388 SPRR4 COXFA4 CPED1 LOC101927914 AL354956.1 TGIF1 STK11IP FOXO4 AL133467.2 SLC60A1 CPXM2 RN7SL261P RBFOX2 TRUB1 SLC5A10 HUWE1 PABPC5 USP45 LCEP2 SHANK1 NLRP6
NKX2-1 PDXDC1 CEP57 OR4A1P AC100807.2 CSNK1E ZNF525 ENSG00000248676 ENSG00000266575 ZNF597 AC244517.4 MIR6832 TCEA2 CHN2 DIO2-AS1 IGHV3-76 HCG25 SLC25A21 XPO7 ENSG00000224082 ENSG00000273908 CGA MIPEP HSF5 PELI1
HPS1 TTC7A STMND1 CHD4 ENSG00000263219 TAAR7P ENSG00000243915 RNF113B TBXA2R CRY1 PRB4 ZNF107 RCSD1 XRCC5 MIR548H5 CTPS1 GGA2 ENSG00000228065 EPS8L2 PLEKHA2 RPL10P4 MTND4P2 LINC02404 AC027228.2 SLC17A1
EFCAB11 STARD4-AS1 VPS72 AC090044.1 LMF1-AS1 CAMK2B ENSG00000269421 ENSG00000256779 DHX37 RBCK1 TRPM4 KRTAP20-4 ENSG00000271652 GMFB ABCC12 ENSG00000270570 TTBK2 FBXO43 ENSG00000249689 NAA50 OVOL3 LOC100419775 ENSG00000255838 RPS12P9 MIR4799
BLOC1S5 TRIR MIR515-1 LINC03129 SNORD23 ENSG00000258290 DARS1 INSL4 ENSG00000204011 RPS12P12 GLG1 TAS2R2 LSM14A ENSG00000181101 RAB4A-AS1 QTRT1 C18orf32 AMDHD1 RNU6-1294P SLC25A36 RPA3 GTF2IRD2P1 TMEM30A-DT CIZ1 DNAI1
JPT1 RN7SL386P AC090510.2 ENSG00000226355 LINC00244 RPS29P26 MIR7160 AC051618.1 GTF2A1 TCF4-AS1 ENSG00000258491 ENSG00000227713 ENSG00000215353 RHBDD2 PRKCI ACOX3 RNU4ATAC5P AGGF1P6 DOCK11 PEAK1 PREX2 ASNSP4 TRAJ30 ENSG00000280270 AL513164.1
LPIN1 CD1E DERL1 KLF13 F10 ENSG00000257021 VTA1 PRAME-AS UBE2V2P4 ENSG00000256494 ERCC4 ATG9B KRT86 LINC00550 DGKH BNIP3P3 AC084819.1 PGPEP1L ENSG00000214552 CDK8P1 ENSG00000173810 PLA2G10P1 ENSG00000250678 ENSG00000253422 NIT1
MTHFD2P1 ENSG00000233575 CTIF AMOTL1 LOC729141 AC073486.1 DMAC2L ENSG00000265421 SIGLEC16 AP000477.1 LINC02828 MEST ENSG00000226072 MAN2C1 AC034229.3 HSD17B6 DDX43 LOC100419928 ENSG00000229365 ENSG00000235943 DNAJB6P7 KCNA4 AL359081.1 LINC02268 VWC2
AC121247.1 ENSG00000242246 NAALAD2 ARHGAP30 ESR2 LOC124900264 PIGUP1 AP004550.1 CFTR-AS2 DENND6A IGHD6-13 ENSG00000261316 AC079178.1 C12orf75 ADCY6 ASTN2 ENSG00000237876 MAD1L1 ENSG00000267768 TBR1 RPL9P28 ERMAP ENSG00000280304 RNU6-1065P DIRC3
LINC01630 RPL23P8 MESDP1 CWF19L2 SDHAP2 ARF3 AL133299.1 IKZF4 AUH SUPT3H GAP43 LOC100422398 ENSG00000278408 SEL1L RNVU1-23 TLR6 ENSG00000280020 MAP7D3 TPGS2 ADAM22 MORC1 AGER C10orf88 MIR607 CDX1
ENSG00000215440 ENSG00000225530 UCA1 CNOT1 ENSG00000248591 C6 ENSG00000259691 CYP4V2 FMN1 AC124312.3 ATPAF1 ENSG00000253100 RNF125 PKP4 SBF2 MC1R LOC101928401 OR7E110P IGHV4-34 AC073912.2 SSBP3P5 LINC02565 TBILA ITSN1 C12orf42-AS1
SDAD1P3 KLF18 RPL31P35 KLK13 AC092958.2 ENSG00000279718 MUC12 BCAM ENSG00000261056 LRRC37B APOL1 AC079193.2 CFHR1 MROH1 DTX4 LOC100420839 IFITM3P2 AP005264.3 ANGPTL3 LGI4 IGHV3-16 ENSG00000222736 SNORD115-9 AC097372.1 KAT2A
AL591721.1 TSPYL5 AC104457.2 ACBD7 SLC18A1 RPL31P41 RUFY1 ENSG00000227952 ENSG00000232380 CCDC15 OR7E156P SGO1P1 SAXO5 RPS7P8 ENSG00000253273 TRMT112P2 ENSG00000229858 AC004948.1 IGLC4 CST7 PSMD14-DT AL645465.1 TRA2A ENSG00000250045 TAF15
LINC01162 CLCA1 BRME1 RNU7-93P ENSG00000234304 AP000474.1 ENSG00000283369 FMO6P ENSG00000253701 PLA2G4C FASTKD1 TTC29 ENSG00000237263 ENSG00000253712 GOLGA2P11 ZNF236 ANKRD6 RNU6ATAC2P AP000365.1 ENSG00000279861 IGHV3-30-2 DCST1 ENSG00000253496 GALNT3 TCERG1
OBI1-AS1 WNT10A OS9 LOC100128052 ACTL7A ENSG00000228941 SFI1 PCDH19 MTMR9 AL049536.1 TRAP1 LRRC52-AS1 NAP1L3 ENSG00000229948 RNU1-44P LOC105378464 TMPRSS11CP ENSG00000235857 ENSG00000226766 CFAP251 HDX PAN2 KRT15 ENSG00000259053 SPRR5
THNSL2 ENSG00000255010 C7 MMACHC ENSG00000256350 ENSG00000237008 MTCO3P23 AL713866.1 RASGRP2 RNF32 FCRL4P1 LOC105373346 AC010205.1 AC145207.2 FAIM2 VPS51P1 IGHVIII-26-1 ENSG00000257302 AL139124.1 ACTN1 GADD45A GMEB2 ENSG00000248651 NME8 ENSG00000239332
LTF ERN2 DGKA KRTAP4-11 RFPL4B RAPH1 ATP11B AC005786.2 CLDND1 LOC124901635 ZSWIM2 AL161640.1 GART ENSG00000244571 LRRC45 ZNF569 KLF17 TMPRSS4 ENSG00000270575 DMAP1 LINC00273 OLAH IGF2BP2-AS1 GCC2-AS1 PGK2
ENSG00000268582 DNAJC11 CELF2-AS2 ENSG00000272160 XYLT2 IMP4 GARNL3 ENSG00000257503 ENSG00000243423 CYP4F2 TRIM23 EIF2S3B PCNPP2 RNU6-588P DCK ENSG00000258704 CAMK2D BHLHE22-AS1 AREL1 ENSG00000249843 ENSG00000224337 ENSG00000251401 CTAGE14P MED26 CDKL3
LOC646548 LOC100421658 TUBE1 NCOR1 BNIP3P11 ENSG00000260184 AL121578.3 ENSG00000230353 CCDC83 GCLC KSR1 INO80C AC005323.2 RNU6-307P CARD8 DSCC1 RNPC3-DT CLHC1 SLC9C1 ENSG00000227968 PTRH2 TAOK3 LOC100418888 MICALL2 ENSG00000235303
PHAF1 FERMT3 BRDT ENSG00000249287 NMBR LGALS2 ENSG00000271490 LINC01968 FGF12-AS1 MAP3K21 LEMD3 PPP1R13L COPA PIK3R3 HYCC2 ENSG00000258452 PAK5 AC069234.5 ATIC ENSG00000271500 ENSG00000227747 RNU6-1218P AP3B2 AC010719.1 TRAPPC14
DNAJB6P1 ENSG00000279294 MIP HMMR FUT9 RPS3AP49 POLK PML ECT2 AC083841.2 SEC16A ENSG00000237669 ENSG00000225979 ENSG00000251396 ARPC1A MIR4421 RNU6-795P TEX35 ENSG00000231261 TMEM117 ENSG00000262518 NRP1 MATN2 MED29 HSFY1P1
CWH43 DUSP28 SLC10A4 ENSG00000224486 MTND1P25 U3 GMCL1P2 FAABTP DZIP3 GATAD1 ENSG00000233677 ENSG00000265136 ENSG00000226020 SNORD114-31 RPL31P20 ENSG00000266885 METAP1D EVA1CP5 WEE2-AS1 LINC02338 KBTBD3 LINC02212 MIR548X2 PSMC6 ZNF37BP
SNORD3J ENSG00000281674 BCAN AC096586.1 ATP8A2 RPL21P106 SLC5A4 NUP210L RPLP1P10 CAVIN4 ENSG00000259996 CCM2 ENSG00000280261 ENSG00000235532 WNT6 KHDRBS2 RPL17P1 KRT8P3 TMEM229A FOXA2 ENSG00000259781 ENSG00000267986 RDH16 LINC01410 LARP4B-DT
ENSG00000236099 NAMPTP1 ENSG00000235733 MIR3666 GGA1 AC090186.1 RNU6-685P RNU6-474P RPS6KB2 AP1M2 NOL4L HS3ST5 LINC00304 HSF2 MED28P6 CALM1P1 LOC100421257 SGMS1 VPS29 SLC39A1 ENSG00000253884 ZMYND8 ENSG00000186184 CIT BAP1
ENSG00000267153 CPN1 ZNF677 MAB21L3 ETFA TPM3 LINC02054 MGAT3-AS1 MRPL9 ENSG00000267348 MYO19 AC022441.1 SGK1 ENSG00000213383 ZBP1 SEPTIN7P2 ENSG00000250890 FDX1 AC018680.1 RPL10AP9 KCNIP2-AS1 CYP4A44P TRBVB LOC105371279 ENSG00000267595

Factor: LMNA (lamin A/C)
